Organism: Homo sapiens
Source: Probes & Drugs

Targets (5):
- EGFR (epidermal growth factor receptor): biochemical pActivity 5.43
- INSR (insulin receptor): biochemical pActivity 4.48
- LCK (LCK proto-oncogene, Src family tyrosine kinase): biochemical pActivity 5.85
- PDGFRA (platelet derived growth factor receptor alpha): biochemical pActivity 7.12
- PDGFRB (platelet derived growth factor receptor beta): biochemical pActivity 7.12

Compound: TKI-963
